KQ759480.1
Gallus gallus, miEAA, miRBase Chromosomes mature

microRNAs (2):
gga-miR-12266-3p, gga-miR-12266-5p
